Gene list: SEC17
Species: Saccharomyces cerevisiae
Database: YeastEnrichr library GO Biological Process 2018
Set type: genes annotated to a Gene Ontology biological process

Genes (68):
- ALY1 (Aly1p)
- APS1 (Aps1p)
- ARF1 (Arf family GTPase ARF1)
- ARF2 (Arf family GTPase ARF2)
- ARF3 (Arf family GTPase ARF3)
- ARV1 (sterol homeostasis protein ARV1)
- BRE4 (Bre4p)
- CLC1 (clathrin light chain CLC1)
- COY1 (CCAAT displacement transcription factor COY1)
- DNF1 (aminophospholipid-translocating P4-type ATPase DNF1)
- DNF2 (aminophospholipid-translocating P4-type ATPase DNF2)
- ELO2 (fatty acid elongase ELO2)
- END3 (End3p)
- ENT1 (epsin)
- ENT2 (epsin)
- ENT3 (Ent3p)
- ENT4 (Ent4p)
- FEN2 (Fen2p)
- FMP45 (Fmp45p)
- GDI1 (Gdi1p)
- HRR25 (serine/threonine protein kinase HRR25)
- HSE1 (ESCRT-0 subunit protein HSE1)
- IMH1 (Imh1p)
- JJJ1 (Jjj1p)
- KES1 (oxysterol-binding protein KES1)
- MON1 (guanine nucleotide exchange factor MON1)
- MON2 (Mon2p)
- MYO2 (myosin 2)
- MYO3 (myosin 3)
- MYO5 (myosin 5)
- PEP12 (SNAP receptor PEP12)
- PEP3 (tethering complex subunit PEP3)
- PEP5 (tethering complex subunit PEP5)
- PEP7 (phosphatidylinositol-3-phosphate binding protein)
- PEP8 (retromer subunit PEP8)
- PIL1 (lipid-binding protein PIL1)
- RCY1 (Rcy1p)
- RGP1 (Rgp1p)
- RHB1 (putative GTPase RHB1)
- RHO5 (Rho family GTPase RHO5)
- RIC1 (Ric1p)
- RRT2 (diphthamide synthase)
- RTT10 (tRNA (34-2'-O)-methyltransferase regulator RTT10)
- RVS161 (amphiphysin-like protein RVS161)
- RVS167 (amphiphysin)
- SCD5 (Scd5p)
- SDS24 (Sds24p)
- SEC22 (SNAP receptor SEC22)
- SEC39 (Sec39p)
- SSA1 (Hsp70 family ATPase SSA1)
- SSA2 (Hsp70 family chaperone SSA2)
- SSA3 (Hsp70 family ATPase SSA3)
- SSA4 (Hsp70 family chaperone SSA4)
- SVL3 (Svl3p)
- SYN8 (syntaxin)
- TPM1 (tropomyosin TPM1)
- TPM2 (tropomyosin TPM2)
- USO1 (Uso1p)
- VMA3 (H(+)-transporting V0 sector ATPase subunit c)
- VPS1 (dynamin-like GTPase VPS1)
- VPS3 (CORVET complex subunit VPS3)
- VPS4 (AAA family ATPase VPS4)
- VPS5 (sorting nexin 1)
- YHL042W (uncharacterized protein)
- YIP1 (transporter YIP1)
- YKT6 (palmitoyltransferase YKT6)
- YPT52 (Rab family GTPase YPT52)
- YPT53 (Rab family GTPase YPT53)
